# Mature olfactory neuron, Nasal mucosa

Organism: Homo sapiens
Source: CellMarker 2.0
Tissue: Nasal mucosa
Condition: normal

Marker genes (1):
- UCHL1 (ubiquitin C-terminal hydrolase L1): reported as PGP9.5; experiment (PMID 32817004)

Papers: Elevated ACE-2 expression in the olfactory neuroepithelium: implications for anosmia and upper respiratory SARS-CoV-2 entry and replication. The European respiratory journal 2020 (PMID 32817004)
